CDP biosynthetic process
Gallus gallus, Gene Ontology annotations

The chemical reactions and pathways resulting in the formation of CDP, cytidine (5'-)diphosphate.

Identifier: GO:0046705
Synonyms: CDP anabolism; CDP biosynthesis; CDP formation; CDP synthesis
Parent terms: is a pyrimidine ribonucleoside diphosphate biosynthetic process; is a pyrimidine ribonucleotide biosynthetic process; is a CDP metabolic process
Aspect: biological process
Evidence codes: IBA biological aspect of ancestor

Genes annotated directly (2):
- AK9 (adenylate kinase 9): involved in, IBA
- CMPK1 (cytidine/uridine monophosphate kinase 1): involved in, IBA
